Therapeutic Target Database, clinical trial target

Drugs by highest clinical status
Phase 2: NXN-462 (inhibitor); NXN-188 (inhibitor)
Terminated: L-NIL (inhibitor)
Investigative: 1-[(3-Methoxybenzyl)amino]ethaniminium chloride (inhibitor); S-Ethyl-N-[4-(Trifluoromethyl)Phenyl]Isothiourea (inhibitor); 5-bromo-1H-indazole (inhibitor); 4-iodo-1H-indazole (inhibitor); N5-(1-iminopent-3-enyl)-L-ornithine (inhibitor); 6-bromo-1H-indazole (inhibitor); Hexahydro-cyclopenta[b]pyrrol-(2Z)-ylideneamine (inhibitor); Eusynstyelamide C (inhibitor); EUSYNSTYELAMIDE B (inhibitor); 4-chloro-1H-indazole (inhibitor); 1-Benzyl-2-methyl-1H-imidazole (inhibitor); 5-iodo-1H-indazole (inhibitor); 2-aminopyridine (inhibitor); Tetrahydro-pyrimidin-2-ylideneamine (inhibitor); 5-N-Allyl-Arginine (inhibitor); N5-(1-Imino-3-Butenyl)-L-Ornithine (inhibitor); 7-chloro-1H-indazole (inhibitor); 4-bromo-1H-indazole (inhibitor); N*1*-(5-Methyl-2-nitro-phenyl)-butane-1,4-diamine (inhibitor); 7-bromo-1H-indazole (inhibitor); 7-Methoxy-1H-indazole (inhibitor); 1-(Benzhydrylamino)ethaniminium bromide (inhibitor); N-Butyl-N'-Hydroxyguanidine (inhibitor); N-Isopropyl-N'-Hydroxyguanidine (inhibitor); 5-chloro-1H-indazole (inhibitor); Hexahydro-pyrrolizin-(3E)-ylideneamine (inhibitor); 6-chloro-1H-indazole (inhibitor); 2-amino-4,6-dimethylpyridine (inhibitor); (+/-)-2-Methyl-1-(1-phenylethyl)-1H-imidazole (inhibitor); 4-Isopropyl-pyrrolidin-(2Z)-ylideneamine (inhibitor); 1-(2-amino-benzothiazol-5-yl)-2-ethyl-isothiourea (inhibitor); 4-[(2-Methyl-1H-imidazol-1-yl)methyl]pyridine (inhibitor); 3-Butyl-[1,4]thiazepan-(5E)-ylideneamine (inhibitor); S-Ethyl-N-Phenyl-Isothiourea (inhibitor); ((E)-7-But-2-enyl)-azepan-(2Z)-ylideneamine (inhibitor); 4-Ethyl-oxazolidin-(2Z)-ylideneamine (inhibitor); Azonan-(2Z)-ylideneamine (inhibitor); [1,4]Oxazepan-(5E)-ylideneamine (inhibitor); 7-Butyl-azepan-(2Z)-ylideneamine (inhibitor); 5-Ethyl-4-propyl-pyrrolidin-(2Z)-ylideneamine (inhibitor); 5-Ethyl-oxazolidin-(2Z)-ylideneamine (inhibitor); 4-Methyl-5-propyl-pyrrolidin-(2Z)-ylideneamine (inhibitor); 5-Methyl-oxazolidin-(2Z)-ylideneamine (inhibitor); AR-C102222 (inhibitor); 5-Bromomethyl-oxazolidin-(2Z)-ylideneamine (inhibitor); (4S,5S)-4,5-Diethyl-oxazolidin-(2Z)-ylideneamine (inhibitor); Octahydro-isoindol-(1Z)-ylideneamine (inhibitor); 3-(2-Amino-ethyl)-5-imino-[1,4]oxazepane (inhibitor); 4-Butyl-thiazolidin-(2E)-ylideneamine (inhibitor); 3-Isobutyl-[1,4]thiazepan-(5E)-ylideneamine (inhibitor); 4-Methyl-oxazolidin-(2Z)-ylideneamine (inhibitor); (R)-3-Propyl-[1,4]thiazepan-(5E)-ylideneamine (inhibitor); (4S,5R)-4,5-Dimethyl-oxazolidin-(2Z)-ylideneamine (inhibitor); 3-Propyl-[1,4]thiazepan-(5E)-ylideneamine (inhibitor); 4,5,6,7-tetrafluoro-3-methyl-1H-indazole (inhibitor); 5-Ethyl-3-methyl-pyrrolidin-(2Z)-ylideneamine (inhibitor); Nitroarginine (inhibitor); 2-(2-Amino-ethyl)-7-imino-azepane (inhibitor); 4-Ethyl-3-methyl-pyrrolidin-(2Z)-ylideneamine (inhibitor); Azocan-(2Z)-ylideneamine (inhibitor)
Investigative: 3,4-Dihydro-1H-quinolin-(2E)-ylideneamine (inhibitor); 3-(2-Nitro-ethyl)-[1,4]oxazepan-(5Z)-ylideneamine (inhibitor); N-Omega-Propyl-L-Arginine (inhibitor); AR-C133057XX (inhibitor); (4S,5R)-4,5-Diethyl-oxazolidin-(2Z)-ylideneamine (inhibitor); 1-(2-amino-benzothiazol-6-yl)-2-ethyl-isothiourea (inhibitor); 6-isobutyl-4-methylpyridin-2-amine (inhibitor); 7-Methyl-[1,4]thiazepan-(5E)-ylideneamine (inhibitor); 2-Aminothiazoline (inhibitor); (5-Imino-[1,4]thiazepan-3-yl)-methanol (inhibitor); L-NIO (inhibitor); 4-Ethyl-pyrrolidin-(2Z)-ylideneamine (inhibitor); 4-methyl-6-propylpyridin-2-amine (inhibitor); [1,4]Thiazepan-(3E)-ylideneamine (inhibitor); 7-(2-Nitro-ethyl)-azepan-(2Z)-ylideneamine (inhibitor); 3-Bromo-1H-indazole-7-carbonitrile (inhibitor); 2-Amino-5-(N-nitro-guanidino)-pentanoic acid (inhibitor); 4,5-Dimethyl-pyrrolidin-(2Z)-ylideneamine (inhibitor); 7-nitro-1H-indazole (inhibitor); (6r,1'r,2's)-5,6,7,8 Tetrahydrobiopterin (inhibitor); N5-(1-iminopropyl)-L-ornithine (inhibitor); (S)-3-Propyl-[1,4]thiazepan-(5E)-ylideneamine (inhibitor); 6-(2-Fluoropropyl)-4-methylpyridin-2-amine (inhibitor); Azepan-(2Z)-ylideneamine (inhibitor); 6-(3-Fluoropropyl)-4-methylpyridin-2-amine (inhibitor); 3-Methyl-[1,4]thiazepan-(5E)-ylideneamine (inhibitor); 3-Ethyl-[1,4]thiazepan-(5E)-ylideneamine (inhibitor); 1400W (inhibitor); Pyrrolidin-(2Z)-ylideneamine (inhibitor); Piperidin-(2E)-ylideneamine (inhibitor); 4-Methyl-piperidin-(2E)-ylideneamine (inhibitor); 5-Methyl-pyrrolidin-(2Z)-ylideneamine (inhibitor); N-omega-allyl-L-arginine (inhibitor); THIOCITRULLINE (inhibitor); 3,4-Dimethyl-pyrrolidin-(2Z)-ylideneamine (inhibitor); N-Omega-Hydroxy-L-Arginine (inhibitor); N5-(1-iminobutyl)-L-ornithine (inhibitor); [1,4]Oxazepan-(3E)-ylideneamine (inhibitor); 4-Methyl-pyrrolidin-(2Z)-ylideneamine (inhibitor); (5S,6R)-[Octahydro-quinolin-(2E)-ylidene]amine (inhibitor); N-omega-propargyl-L-arginine (inhibitor); N5-(1-iminobut-3-enyl)-L-ornithine (inhibitor); Hexahydro-cyclopenta[c]pyrrol-(1Z)-ylideneamine (inhibitor); [1,3]Oxazinan-(2E)-ylideneamine (inhibitor); [1,4]Thiazepan-(5E)-ylideneamine (inhibitor); (S)-2-Amino-5-(N-methyl-guanidino)-pentanoic acid (inhibitor); 2-amino-4-methylpyridine (inhibitor); [1,3]Thiazinan-(2E)-ylideneamine (inhibitor); (5S,6S)-[Octahydro-quinolin-(2E)-ylidene]amine (inhibitor); 2-Methyl-[1,4]thiazepan-(5E)-ylideneamine (inhibitor); (S)-6-Amino-2-(2-imino-ethylamino)-hexanoic acid (inhibitor); N-(5-Amino-6-oxo-heptyl)-acetamidine (inhibitor); 3-bromo-7-nitro-1H-indazole (inhibitor); 3-Methyl-pyrrolidin-(2Z)-ylideneamine (inhibitor); 4-Ethyl-5-methyl-pyrrolidin-(2Z)-ylideneamine (inhibitor); 5-Ethyl-4-methyl-pyrrolidin-(2Z)-ylideneamine (inhibitor); Formic Acid (inhibitor); 2'-Monophosphoadenosine 5'-Diphosphoribose (inhibitor); Heme (inhibitor); Flavin-Adenine Dinucleotide (inhibitor)
Investigative: Acetate Ion (inhibitor); Alpha-D-Mannose (inhibitor)

Function: In the brain and peripheral nervous system, NO displays many properties of a neurotransmitter. Probably has nitrosylase activity and mediates cysteine S-nitrosylation of cytoplasmic target proteins such SRR. Produces nitric oxide (NO) which is a messenger molecule with diverse functions throughout the body.
EC number: EC 1.14.13.39
Class: Paired donor oxygen oxidoreductase
Synonyms: Peptidyl-cysteine S-nitrosylase NOS1; Nitric oxide synthase, brain; Neuronal NOS; NOS, type I; NOS type I; NNOS; NC-NOS; N-NOS; BNOS
Gene: NOS1
Target: Nitric-oxide synthase brain (NOS1)
